Organism: Rattus norvegicus
Source: Wikipathways, Enrichment Map gene sets

Genes (21):
Akt1, Bad, Casp9, Grb2, Hspbp1, Mapk1, Mapkapk2, Nos3, Pgf, Pik3r3, Plcg1, Prkca, Prkci, Pxn, Rac1, Raf1, Sh2d2a, Shc1, Src, Vegfb, Vegfc

Pathway: VEGF receptor signal transduction
Identifier: WP1965
